echo defecation cycle
Caenorhabditis elegans, WormBase phenotype annotations

Muscle contractions that make up the defecation motor program are repeated before the onset of the next cycle unlike in control animals.

Identifier: WBPhenotype:0000564
Parent terms: is a defecation cycle variant

Genes whose perturbation gives this phenotype (2):
- unc-43 (Calcium/calmodulin-dependent protein kinase II association-domain domain-containing protein;Calcium/calmodulin-dependent protein kinase type II): (allele) WB:WBVar00143074
- cmd-1 (Calmodulin;EF-hand domain-containing protein): (RNAi) WBPaper00041987
